GO term: presynaptic actin cytoskeleton organization
Species: Caenorhabditis elegans
Database: Gene Ontology annotations
Description: A process that is carried out at the cellular level which results in the assembly, arrangement of constituent parts, or disassembly of cytoskeletal structures comprising actin filaments and their associated proteins in the presynaptic actin cytoskeleton.
Identifier: GO:0099140
Parent terms: is a actin cytoskeleton organization; is a presynaptic cytoskeleton organization
Aspect: biological process
Evidence codes: IDA direct assay; IMP mutant phenotype

Genes annotated directly (1):
- abi-1 (SH3 domain-containing protein): involved in, IDA (occurs in brain) PMID:23028145; IMP (occurs in brain) PMID:23028145
